# CDR1

Organism: Homo sapiens
Source: miEAA, miRTarBase mature

microRNAs (37):
- hsa-miR-1225-5p
- hsa-miR-302a-5p
- hsa-miR-3689c
- hsa-miR-7851-3p
- hsa-miR-6086
- hsa-miR-6779-5p
- hsa-miR-6499-3p
- hsa-miR-671-5p
- hsa-miR-455-3p
- hsa-miR-149-3p
- hsa-miR-6807-5p
- hsa-miR-6785-5p
- hsa-miR-490-3p
- hsa-miR-135a-5p
- hsa-miR-3670
- hsa-miR-6854-5p
- hsa-miR-135b-5p
- hsa-miR-25-5p
- hsa-miR-10a-3p
- hsa-miR-3689b-3p
- hsa-miR-6799-5p
- hsa-miR-555
- hsa-miR-1273h-5p
- hsa-miR-6516-5p
- hsa-miR-3689a-3p
- hsa-miR-6883-5p
- hsa-miR-4728-5p
- hsa-miR-1229-5p
- hsa-miR-526b-5p
- hsa-miR-335-5p
- hsa-miR-6780a-5p
- hsa-miR-30b-3p
- hsa-miR-7106-5p
- hsa-miR-3192-5p
- hsa-miR-34b-3p
- hsa-miR-377-5p
- hsa-miR-658
